GO term: diadenosine polyphosphate metabolic process
Species: Aspergillus nidulans FGSC A4
Database: Gene Ontology annotations
Description: The chemical reactions and pathways involving diadenosine polyphosphate, a derivative of the nucleoside adenosine with phosphate groups attached.
Identifier: GO:0015959
Synonyms: diadenosine polyphosphate metabolism
Parent terms: is a nucleotide metabolic process
Child terms with annotated genes: diadenosine polyphosphate catabolic process (1)
Aspect: biological process
Evidence codes: IEA electronic annotation

Genes annotated directly (1):
- ANIA_06251 (polyphosphatase DDP1): involved in, IEA
